Organism: Homo sapiens
Source: Harmonizome dataset GeneRIF Biological Term Annotations
Set type: biological term
Association: gene-biological term associations from literature-supported statements describing functions of genes
Measurement: association by literature curation

Genes (12):
AHR APP CRP CXCL8 CYP1A1 HMOX1 IL6 NFE2L2 NR1I2 NR1I3 PRKCA VEGFA

Set: biloba
